regulation of mitochondrial membrane potential (GO:0051881)
Gallus gallus, miEAA, GO Annotations indirect mature

microRNAs (1):
gga-miR-16-5p
